Organism: Caenorhabditis elegans
Source: WormEnrichr library Anatomic Associations WormBase 2018
Set type: genes associated with an anatomical structure

Genes (12):
- inx-22 (Innexin)
- fbl-1 (Fibulin-1)
- unc-46 (Lysosome-associated membrane glycoprotein 5)
- egl-6 (G-protein coupled receptors family 1 profile domain-containing protein)
- nep-2 (Neprilysin-2)
- ncam-1 (NCAM (neural cell adhesion molecule) homolog)
- mig-6 (Papilin)
- dig-1 (Mesocentin)
- rrc-1 (GTPase-activating protein rrc-1)
- snf-11 (Transporter)
- lgc-55 (Ligand-Gated ion Channel)
- gly-18 (GLYcosylation related)

Gene set: GLRR(WBbt:0004783)
